Organism: Macaca mulatta
Source: Gene Ontology annotations
Aspect: biological process
Evidence codes: IBA biological aspect of ancestor; IEA electronic annotation

Genes annotated directly (4):
- DZANK1 (double zinc ribbon and ankyrin repeat domains 1): involved in, IBA
- RDH13 (retinol dehydrogenase 13): involved in, IBA
- RORB (RAR related orphan receptor B): involved in, IEA
- TH (tyrosine hydroxylase): involved in, IEA

Further genes annotated to more specific terms (5):
- CRB2 (crumbs cell polarity complex component 2)
- LOC696443
- NRL (neural retina leucine zipper)
- SAMD7 (sterile alpha motif domain containing 7)
- THY1 (Thy-1 cell surface antigen)

GO term: eye photoreceptor cell development
Development of a photoreceptor, a sensory cell in the eye that reacts to the presence of light. They usually contain a pigment that undergoes a chemical change when light is absorbed, thus stimulating a nerve.
Identifier: GO:0042462
Parent terms: is a photoreceptor cell development; part of eye photoreceptor cell differentiation
Child terms with annotated genes: retinal rod cell development (4); retinal cone cell development (4)
